OMIM Gene-Disease Associations
Organism: Homo sapiens
Source: Harmonizome
Disease- or phenotype-causing gene mutations for heritable human diseases or phenotypes curated from biomedical publications

{glioma, susceptibility to, somatic}: IDH1
congenital disorder of glycosylation, type iia: MGAT2
{coronary heart disease, susceptibility to, 3}: CHDS3
atrial fibrillation, familial, 1: ATFB1
[high density lipoprotein cholesterol level qtl 1]: HDLCQ1
dystonia, dopa-responsive, with or without hyperphenylalaninemia: GCH1
hyperparathyroidism-jaw tumor syndrome: CDC73
ichthyosis vulgaris: FLG
  OMIM mapping confirmed by DO. [SN]. (Human Disease Ontology, DOID_1702)
{diabetes mellitus, noninsulin-dependent, 2}: HNF1A
febrile seizures, familial, 9: FEB9
cranioectodermal dysplasia 3: IFT43
cholestasis, progressive familial intrahepatic 4: TJP2
hemorrhagic destruction of the brain, subependymal calcification, and cataracts: JAM3
hypertrichosis, congenital generalized: HTC2
lethal congenital contractural syndrome 3: PIP5K1C
mental retardation, autosomal dominant 2: DOCK8
deafness, autosomal recessive 8/10: TMPRSS3
spinocerebellar ataxia, autosomal recessive 13: GRM1
anemia, x-linked, with/without neutropenia and/or platelet abnormalities: GATA1
deafness, autosomal dominant 48: MYO1A
spastic paraplegia 6, autosomal dominant: NIPA1
myelodysplastic syndrome, preleukemic: IRF1
craniometaphyseal dysplasia, autosomal recessive: GJA1
mental retardation, x-linked syndromic, nascimento-type: UBE2A
thyroid carcinoma, nonmedullary, with cell oxyphilia: TCO
short qt syndrome 3: KCNJ2
ciliary dyskinesia, primary, 30: ODAD3
c3 deficiency: C3
  Xref MGI. (Human Disease Ontology, DOID_8354)
{coronary heart disease, susceptibility to, 5}: KALRN
{retinal disease in usher syndrome type iia, modifier of}: PDZD7
